# O-acetyl-ADP-ribose deacetylase activity

Organism: Sus scrofa
Source: Gene Ontology annotations
Aspect: molecular function
Evidence codes: IEA electronic annotation

Catalysis of the reaction O-acetyl-ADP-ribose + H2O = ADP-ribose + acetate. Removes the acetyl group from either the 2'' or 3'' position of O-acetyl-ADP-ribose.

Genes annotated directly (2):
- ADPRS (ADP-ribosylserine hydrolase): enables, IEA
- OARD1 (O-acyl-ADP-ribose deacylase 1): enables, IEA

Identifier: GO:0061463
Parent terms: is a deacetylase activity; is a carboxylic ester hydrolase activity
